Gene group: Metabotropic glutamate receptors (MGLUR)
Species: Drosophila melanogaster
Database: FlyBase gene groups
Identifier: FBgg0000186
Parent terms: subgroup of Class c gpcrs (GPCR-C)

Members (1):
- mGluR (metabotropic Glutamate Receptor)
